Organism: Mus musculus
Source: singleCellBase
Tissue: Heart

Markers, PMID 31341279 (6):
- Foxc2 (forkhead box C2)
- Tcf15 (transcription factor 15)
- Fst (follistatin)
- Foxd1 (forkhead box D1)
- Foxc1 (forkhead box C1)
- Meox1 (mesenchyme homeobox 1)

Cell type: Paraxial mesoderm, Heart
Papers: Single-cell analysis of cardiogenesis reveals basis for organ level developmental defects
